Organism: Homo sapiens
Source: Harmonizome dataset InterPro Predicted Protein Domain Annotations
Set type: protein domain
Association: protein-protein domain associations by sequence similarity to domain signatures
Measurement: association by computational motif search

Genes (114):
TMPRSS3, TMPRSS13, C1R, PRSS58, PRSS2, KLK15, HPN, PRSS37, PRSS56, TYSND1, GZMA, GZMK, KLK10, HP, KLK2, PROZ, PRSS57, KLK13, PRSS12, PRSS21, TPSD1, PRSS48, MST1L, F10, HPR,
TPSG1, GZMM, KLK8, PRSS1, KLK7, KLK3, TMPRSS7, KLK9, MASP1, PRSS42P, PAMR1, CTSG, CELA3A, TMPRSS11D, CELA2A, ACR, F12, F2, CELA2B, TMPRSS2, PRSS22, KLK6, PRSS54, PRSS35, TMPRSS12,
KLK4, TMPRSS9, PRSS27, F11, TMPRSS11F, PRSS50, F9, TMPRSS11B, PRSS33, ST14, PROC, PRSS55, HTRA2, C2, CELA1, TMPRSS11E, OVCH1, TMPRSS6, CTRC, CFB, CTRB2, TMPRSS4, TPSB2, AZU1, KLK1,
TPSAB1, PRSS41, PRTN3, PRSS46P, KLK14, TMPRSS11A, ELANE, PRSS23, HGFAC, HGF, PLAU, GZMB, PRSS53, PRSS38, TMPRSS15, PLG, MST1, PRSS36, CTRL, CFI, TMPRSS5, KLKB1, CMA1, PRSS3, KLK5,
C1S, CELA3B, GZMH, C1RL, CORIN, PRSS45P, PLAT, F7, CFD, KLK12, PRSS8, HABP2, MASP2, KLK11

Gene set: Peptidase S1
Link: https://www.ebi.ac.uk/interpro/entry/IPR001254
